# mean platelet volume

Organism: Homo sapiens
Source: Harmonizome dataset GAD Gene-Disease Associations
Set type: disease
Association: gene-disease associations curated from genetic association studies
Measurement: genetic association by data aggregation from genome-wide association and other genetic association studies

A measurement of mean platelet volume is a machine-calculated measurement of the average size of platelets found in blood (Experimental Factor Ontology, EFO_0004584)

Genes (12):
ARHGEF3, BET1L, CD226, CFAP251, DNM3, EHD3, JMJD1C, PIK3CG, SIRPA, TAOK1, TMCC2, TPM1
